Organism: Schizosaccharomyces pombe
Source: PomBase single-locus phenotype annotations

Genes whose perturbation gives this phenotype (4):
- cds1 (replication checkpoint kinase cds1): cds1delta (deletion, microscopy) PMID:37200372
- chk1 (protein kinase Chk1): chk1delta (deletion, microscopy) PMID:37200372
- cut15 (karyopherin alpha Cut15): cut15-85 (amino_acid_mutation, Not assayed or wild type, microscopy) PMID:8395535
- ssb1 (DNA replication factor A subunit Ssb1): ssb1-1 (amino_acid_mutation, Not assayed or wild type, microscopy) PMID:37200372; ssb1-10 (amino_acid_mutation, Not assayed or wild type, microscopy) PMID:37200372

Phenotype: cut, normal size cell
An inviable phenotype in which a cell enters mitosis at the same size as wild type, and then septates to give rise to a cut phenotype. In a cut phenotype, a cell undergoes septation despite abnormal mitosis such that the septum physically divides the nucleus into two parts.
Identifier: FYPO:0001053
Synonyms: cut following normal onset of mitosis, normal size cell; cut, normal size cell during vegetative growth; septation following abnormal nuclear division, normal size cell
Parent terms: is a normal vegetative cell size; is a cut with abnormal chromosome segregation
